Organism: Caenorhabditis elegans
Source: Gene Ontology annotations
Aspect: molecular function
Evidence codes: IBA biological aspect of ancestor; IEA electronic annotation

Genes annotated directly (1):
- ZK643.2: enables, IEA; IBA

GO term: dCMP deaminase activity
Catalysis of the reaction: dCMP + H2O = dUMP + NH4+.
Identifier: GO:0004132
Parent terms: is a hydrolase activity, acting on carbon-nitrogen (but not peptide) bonds, in cyclic amidines; is a deaminase activity
